non-syndromic X-linked intellectual disability 63
Caenorhabditis elegans, Alliance of Genome Resources disease annotations

A non-syndromic X-linked intellectual disability characterized by moderate to severe nonprogressive intellectual disability in males and moderate intellectual disability to normal intelligence in females that has material basis in heterozygous mutation in the ACSL4 gene on chromosome Xq23.

Identifier: DOID:0112050
Synonyms: ACSL4-RELATED CONDITION; ACSL4-related intellectual disability; INTELLECTUAL DISABILITY, X-LINKED 63; MRX63; MRX68; XLID63
Parent terms: is a non-syndromic X-linked intellectual disability; is a X-linked dominant disease
Evidence codes: IEA electronic annotation

Associated genes (2):
- acs-4 (long-chain-fatty-acid--CoA ligase): implicated via orthology, IEA based on ACSL4 (Hsa), Acsl (Dme)
- acs-17 (long-chain-fatty-acid--CoA ligase): implicated via orthology, IEA based on ACSL4 (Hsa), Acsl (Dme)
